# aortic disease

Organism: Xenopus laevis
Source: Alliance of Genome Resources disease annotations
Evidence codes: IEA electronic annotation

An artery disease that is characterized by degeneration of the cells composing the aortic wall.

Associated genes (4):
- smad4.L (SMAD family member 4 L homeolog): implicated via orthology, IEA based on SMAD4 (Hsa)
- smad4.S (SMAD family member 4 S homeolog): implicated via orthology, IEA based on SMAD4 (Hsa)
- smad10.L (SMAD family member 10 L homeolog): implicated via orthology, IEA based on SMAD4 (Hsa)
- smad10.S (SMAD family member 10 S homeolog): implicated via orthology, IEA based on SMAD4 (Hsa)

Further genes annotated to more specific terms (292):
abca1.L, abca1.S, acad9.S, ace.L, ace2.L, ace2.S, acta1.L, acta1.S, acta2.L, acta2.S, actc1.L, actc1.S, adgrl4.L, adgrl4.S, adm.L, adm.S, adrb1.L, adrb1.S, agt.L, agt.S, ahcy.L, ahcy.S, alpk3.L, alpk3.S, ankrd1.L,
ankrd1.S, apob.L, apob.S, apoe.L, apoe.S, bambi.L, bambi.S, bcl2.L, bcl2.S, becn1.L, bud23.L, cacna1c.L, cacna1c.S, cacnb2.L, cacnb2.S, cav3.2.L, cav3.2.S, cav3.L, coa5.L, coa5.S, coa6.L, col1a1.L, col1a1.S, col6a3.L, col6a3.S,
corin.L, corin.S, cox15.L, cox15.S, crp.2.L, crp.2.S, crp.4.L, crp.L, cs.L, cs.S, csrp3.L, ctsl.L, cxcl10.L, cxcl10.S, cxcl9.S, cxcr3.L, cxcr3.S, dab2ip.L, dab2ip.S, dnajc30.L, dnmt1.L, dnmt1.S, dsp.L, dsp.S, edn1.L,
edn1.S, edn2.S, efemp2.L, egr1.L, egr1.S, eif4h.L, eif4h.S, ephb1.L, ephb1.S, esr2.L, ezh2.L, ezh2.S, fbn1.L, fbn1.S, fhl1.L, fhl1.S, fhod3.L, fkbp6.L, flna.L, flna.S, flnc.L, flnc.S, flt4.L, flt4.S, fnip1.L,
fnip1.S, folh1.L, foxe3.L, foxe3.S, fto.L, fzd3.L, fzd3.S, gata4.L, gata4.S, gata5.L, gata5.S, gata6.L, gata6.S, gja1.L, gja1.S, gja5.L, gja5.S, hdac4.L, hdac4.S, hira.L, hira.S, hmox1.L, hmox1.S, hspd1.L, hspd1.S,
igf1.L, igf1.S, igf1r.L, igf1r.S, il6.L, il6.S, itgav.L, jag1.L, jag1.S, jarid2.L, jarid2.S, jph2.L, jph2.S, klhl24.L, klhl24.S, klhl41.L, klhl41.S, lamp2.L, lamp2.S, lgals3.L, lgals3.S, lmna.L, lmna.S, lox.L, lox.S,
lztr1.L, lztr1.S, map1lc3a.L, map1lc3a.S, map3k7.L, map3k7.S, mapk8.L, mapk8.S, mbl2.L, med12.L, meis2.L, meis2.S, mhc1-uaa.L, mlx.L, mlx.S, mmp1.L, mmp1.S, mmp13.S, mmp14.L, mmp14.S, mmp2.S, mmp3.L, mmp8.L, mmp8.S, mmp9.2.L,
mmp9.2.S, mmp9.S, mthfd1.L, mthfr.L, mthfr.S, mtr.L, mtrr.L, mybpc3.L, mybpc3.S, myh11.L, myh11.S, myh6.L, myh6.S, myh7b.L, myh7b.S, myl2.L, myl2.S, myl3.L, myl3.S, myl9.L, myl9.S, mylk.L, mylk.S, mylkl.L, myo6.L,
myo6.S, myocd.L, myocd.S, myoz2.L, myoz2.S, mypn.L, mypn.S, ncf1.L, ncf1.S, ndufs2.L, ndufs2.S, nexn.L, nexn.S, nfatc1.L, nfatc1.S, nkx2-5.L, nkx2-5.S, nnmt.L, nono.L, notch1.L, notch1.S, nrp1.L, ogt.L, pla2g7.L, pln.L,
pln.S, postn.L, postn.S, ppp3cb.L, ppp3cb.S, prkag2.L, prkag2.S, ptger4.L, ptger4.S, ptpn1.L, ptpn1.S, rcc1l.L, robo4.L, robo4.S, sco2.S, serpine1.L, serpine1.S, ski.L, ski.S, slc19a1.L, slc25a4.L, slc25a4.S, smad2.L, smad2.S, smad3.L,
smad3.S, smad6.2.L, smad6.L, smad6.S, sort1.S, sp7.L, sp7.S, tbx1.L, tbx1.S, tbx20.L, tcap.L, tcap.S, tgfb2.L, tgfb2.S, tgfbr1.L, tgfbr1.S, tgfbr2.L, tgfbr2.S, thsd4.L, thsd4.S, timp2.L, timp2.S, timp3.L, timp3.S, tnfrsf11b.L,
tnfrsf11b.S, tnnc1.L, tnnc1.S, tnni3.L, tnni3.S, tnnt2.L, tpm1.L, tpm1.S, trim63.L, trim63.S, tyms.L, vcl.S, vdr.L, vdr.S, vwf.L, zfpm2.L, zfpm2.S

Identifier: DOID:520
Synonyms: aortic diseases; aortic disorder; Aortopathy; disorder of the aorta; Familial Aortopathy
Parent terms: is a artery disease
Child terms with annotated genes: aortic dissection (6); aortic atherosclerosis (6); Marfan syndrome (20); aortic aneurysm (92); aortic valve disease (171); Aortic Arch Syndromes (7); Overriding Aorta (27)
